Organism: Candida parapsilosis CDC317
Source: Gene Ontology annotations
Aspect: biological process
Evidence codes: IEA electronic annotation

Genes annotated directly (2):
- MKC1 (mitogen-activated serine/threonine-protein kinase): acts upstream of or within, IEA
- MKK2 (mitogen-activated protein kinase kinase): acts upstream of or within, IEA

GO term: positive regulation of calcium-mediated signaling
Any process that activates or increases the frequency, rate or extent of calcium-mediated signaling.
Identifier: GO:0050850
Synonyms: positive regulation of calcium-mediated signalling; up regulation of calcium-mediated signaling; up-regulation of calcium-mediated signaling; upregulation of calcium-mediated signaling
Parent terms: is a regulation of calcium-mediated signaling; is a positive regulation of intracellular signal transduction
Regulates: positively regulates calcium-mediated signaling
